# autosomal dominant intellectual developmental disorder 78

Organism: Drosophila melanogaster
Source: Alliance of Genome Resources disease annotations
Evidence codes: IEA electronic annotation

An autosomal dominant intellectual developmental disorder that is characterized by neurodevelopmental abnormalities including intellectual disability, language and motor delays, autism spectrum disorder, and epilepsy or seizures and that has material basis in heterozygous mutation in the INTS6 gene on chromosome 13q14.

Associated genes (1):
- IntS6 (Integrator 6): implicated via orthology, IEA based on INTS6 (Hsa)

Identifier: DOID:0081467
Synonyms: INTELLECTUAL DEVELOPMENTAL DISORDER, AUTOSOMAL DOMINANT 78
Parent terms: is a autosomal dominant intellectual developmental disorder
